# aspartate carbamoyltransferase activity

Organism: Caenorhabditis elegans
Source: Gene Ontology annotations
Aspect: molecular function
Evidence codes: IBA biological aspect of ancestor; IEA electronic annotation; ISS sequence or structural similarity

Catalysis of the reaction: L-aspartate + carbamoyl phosphate = N-carbamoyl-L-aspartate + H+ + phosphate.

Genes annotated directly (1):
- pyr-1 (Glutamine-dependent carbamoyl-phosphate synthase): enables, IEA; ISS; IBA

Identifier: GO:0004070
Parent terms: is a carboxyl- or carbamoyltransferase activity
